Heart-L2-Adipocyte
Homo sapiens, Enrichr library Azimuth 2023

Set type: marker genes of a cell type
Resource: https://azimuth.hubmapconsortium.org/

Genes (9):
ACACB, FASN, GHR, LINC00598, MGST1, PDE3B, PLIN1, PRKAR2B, SLC19A3
